# 4 iron, 4 sulfur cluster binding

Organism: Homo sapiens
Source: Harmonizome dataset GO Molecular Function Annotations 2025
Set type: molecular function
Association: gene-molecular function associations from curated gene annotations
Measurement: association by literature curation

Interacting selectively and non-covalently with a 4 iron, 4 sulfur (4Fe-4S) cluster; this cluster consists of four iron atoms, with the inorganic sulfur atoms found between the irons and acting as bridging ligands. (Gene Ontology, GO_0051539)

Genes (17):
DPH2, RSAD1, ETFDH, DPH1, POLR3F, ISCA2, NFU1, RSAD2, MOCS1, ACO1, ACO2, IREB2, SDHB, PRIM2, NUBPL, METTL17, EXO5

Link: http://amigo.geneontology.org/amigo/term/GO:0051539
